Organism: Rattus norvegicus
Source: miEAA, GO Annotations indirect mature

microRNAs (2):
- rno-miR-27a-3p
- rno-miR-27b-3p

microRNA set: retinoic acid-responsive element binding (GO:0044323)
